# aspartate kinase activity

Organism: Nakaseomyces glabratus CBS 138
Source: Gene Ontology annotations
Aspect: molecular function
Evidence codes: IEA electronic annotation

Catalysis of the reaction: L-aspartate + ATP = 4-phospho-L-aspartate + ADP + H+.

Genes annotated directly (1):
- HOM6 (homoserine dehydrogenase): enables, IEA

Identifier: GO:0004072
Parent terms: is a phosphotransferase activity, carboxyl group as acceptor; is a amino acid kinase activity
